Organism: Homo sapiens
Source: Harmonizome
curated annotations of genes with biological processes

naphthalene catabolic process: CYP2F1
regulation of optic nerve formation: PAX2
  Any process that modulates the frequency, rate or extent of optic nerve formation. (Gene Ontology, GO_2000595)
xanthine catabolic process: XDH
  The chemical reactions and pathways resulting in the breakdown of xanthine, 2,6-dihydroxypurine, a purine formed in the metabolic breakdown of guanine but not present in nucleic acids. (Gene Ontology, GO_0009115)
tripartite regional subdivision: CRIPTO3, FZD5, HOXD8, TASOR, TBX3, TBXT
nor-spermidine metabolic process: SAT2
  The chemical reactions and pathways involving nor-spermidine, a compound related to spermidine, N-(3-aminopropyl)-1,4-diaminobutane. (Gene Ontology, GO_0046204)
response to jasmonic acid: AKR1C1, AKR1C2, AKR1C3, AKR1C4
  Any process that results in a change in state or activity of a cell or an organism (in terms of movement, secretion, enzyme production, gene expression, etc.) as a result of a jasmonic acid stimulus. (Gene Ontology, GO_0009753)
striated muscle atrophy: ACTN3, ASB2, CFLAR, GSN, MYOG
  A process, occurring in striated muscle, that is characterized by a decrease in protein content, fiber diameter, force production and fatigue resistance in response to different conditions such as starvation, aging and disuse. (Gene Ontology, GO_0014891)
nuclear envelope budding: WASHC4
carbamoyl phosphate biosynthetic process: PM20D1
  The chemical reactions and pathways resulting in the formation of carbamoyl phosphate, an intermediate in the urea cycle and other nitrogen compound metabolic pathways. (Gene Ontology, GO_0070409)
ethanolamine metabolic process: GDE1
epigenetic programing of female pronucleus: DPPA3, ZNF445
pyridoxal phosphate metabolic process: PDXP, PNPO
  The chemical reactions and pathways involving pyridoxal phosphate, pyridoxal phosphorylated at the hydroxymethyl group of C-5, the active form of vitamin B6. (Gene Ontology, GO_0042822)
musculoskeletal movement, spinal reflex action: DRD3
  Involuntary movement caused by the application of a stimulus to an organism and a subsequent movement. The signal processing of this movement takes place in the spinal cord. (Gene Ontology, GO_0050883)
negative regulation of protein K48-linked ubiquitination: PPIA, TRIM44
GMP salvage: AMPD1, HPRT1
  Any process which produces guanosine monophosphate from derivatives of it, without de novo synthesis. (Gene Ontology, GO_0032263)
vitamin B6 transport: SLC19A2, SLC19A3, SLC49A4
regulation of ornithine metabolic process: HNF1A
negative regulation of synaptic transmission, cholinergic: ACHE
  Any process that stops, prevents, or reduces the frequency, rate or extent of cholinergic synaptic transmission, the process of communication from a neuron to another neuron across a synapse using the neurotransmitter acetylcholine. (Gene Ontology, GO_0032223)
peptidyl-lysine modification to peptidyl-hypusine: DHPS, DOHH
  The modification of peptidyl-lysine to form hypusine, peptidyl-N6-(4-amino-2-hydroxybutyl)-L-lysine. (Gene Ontology, GO_0008612)
peptidyl-lysine butyrylation: EP300
serotonin metabolic process: ATP7A, DDC, HTR1A, RNF180, TPH1
  The chemical reactions and pathways involving serotonin (5-hydroxytryptamine), a monoamine neurotransmitter occurring in the peripheral and central nervous systems, also having hormonal properties. (Gene Ontology, GO_0042428)
salivary gland development: FGF10, NKX3-1, TGFB1, TGFB2, TGFB3
  The process whose specific outcome is the progression of the salivary gland over time, from its formation to the mature structure. Salivary glands include any of the saliva-secreting exocrine glands of the oral cavity. (Gene Ontology, GO_0007431)
positive regulation of I-kappaB phosphorylation: DDRGK1
  Any process that activates or increases the frequency, rate or extent of I-kappaB phosphorylation. (Gene Ontology, GO_1903721)
determination of affect: SHANK1
  Any process in which an emotional response is associated with a particular sensory stimulation. (Gene Ontology, GO_0050894)
negative regulation of dendrite extension: OSTN
morphogenesis of embryonic epithelium: FGFR2, KDF1, PAX2, TBX18
  The process in which the anatomical structures of embryonic epithelia are generated and organized. (Gene Ontology, GO_0016331)
piRNA transcription: BTBD18
malonate catabolic process: ACSF3
  The chemical reactions and pathways resulting in the breakdown of malonate, the propanedioate ion. (Gene Ontology, GO_0090410)
T-helper 2 cell differentiation: BATF, GATA3, KMT2A, MEN1, MYB
  The process in which a relatively unspecialized T cell acquires specialized features of a T-helper 2 (Th2) cell. A Th2 cell is a CD4-positive, alpha-beta T cell that has the phenotype GATA-3-positive and produces interleukin-4. (Gene Ontology, GO_0045064)
catechol-containing compound metabolic process: ATP7A, DDC
  The chemical reactions and pathways involving a compound containing a pyrocatechol (1,2-benzenediol) nucleus or substituent. (Gene Ontology, GO_0009712)

Collection: GO Biological Process Annotations 2025
